oxidoreductase activity, acting on the aldehyde or oxo group of donors, NAD or NADP as acceptor (GO:0016620)
Caenorhabditis elegans, WormEnrichr library GO Molecular Function 2018

Set type: genes annotated to a Gene Ontology molecular function

Genes (13):
alh-1, alh-11, alh-12, alh-13, alh-2, alh-3, alh-4, alh-5, alh-7, alh-8, alh-9, fard-1, let-767
